# glutamate receptor signaling pathway

Organism: Macaca mulatta
Source: Gene Ontology annotations
Aspect: biological process
Evidence codes: IBA biological aspect of ancestor; IEA electronic annotation

The series of molecular signals initiated by the binding of glutamate to its receptor on the surface of a target cell, and ending with the regulation of a downstream cellular process, e.g. transcription.

Genes annotated directly (1):
- GNAQ (G protein subunit alpha q): involved in, IBA

Genes annotated directly: involved in, IEA (5):
GRIK2, GRIK3, GRIN2A, PLCB1, SLC1A1

Further genes annotated to more specific terms (30):
HOMER3, GRM2, NLGN1, TRPM1, GRIN3B, GRIK5, GRIN3A, GRID2, GRIN2C, GRIN1, FYN, GRIK4, GRM7, GRM5, GRM8, GRIA1, HOMER2, ADRB2, GRIA3, GRIN2B, GRM3, GRIK1, GRIN2D, GRM1, HOMER1,
GRM6, GRIA4, GRID1, GRM4, GRIA2

Identifier: GO:0007215
Synonyms: glutamate signaling pathway; glutamate signalling pathway
Parent terms: is a cell surface receptor signaling pathway
Child terms with annotated genes: G protein-coupled glutamate receptor signaling pathway (14); ionotropic glutamate receptor signaling pathway (20)
